# prochlorperazine BOSS

Organism: Homo sapiens
Source: Enrichr library DSigDB
Set type: genes related to a drug: targets, kinase assay hits, perturbation signatures and literature links
Resource: http://tanlab.ucdenver.edu/DSigDB/DSigDBv1.0/

Genes (32):
- APAF1 (apoptotic peptidase activating factor 1)
- ATXN2 (ataxin 2)
- BAZ2B (bromodomain adjacent to zinc finger domain 2B)
- BPPV (vestibulopathy, familial)
- CBX1 (chromobox 1)
- CYP1A2 (cytochrome P450 family 1 subfamily A member 2)
- CYP2C19 (cytochrome P450 family 2 subfamily C member 19)
- CYP2C9 (cytochrome P450 family 2 subfamily C member 9)
- CYP2D6 (cytochrome P450 family 2 subfamily D member 6 (gene/pseudogene))
- CYP3A4 (cytochrome P450 family 3 subfamily A member 4)
- DHX8 (DEAH-box helicase 8)
- DRD1 (dopamine receptor D1)
- DRD2 (dopamine receptor D2)
- DRD3 (dopamine receptor D3)
- EHMT2 (euchromatic histone lysine methyltransferase 2)
- GMNN (geminin DNA replication inhibitor)
- IDH1 (isocitrate dehydrogenase (NADP(+)) 1)
- KCNJ1 (potassium inwardly rectifying channel subfamily J member 1)
- KDM4A (lysine demethylase 4A)
- MAP4K2 (mitogen-activated protein kinase kinase kinase kinase 2)
- MCL1 (MCL1 apoptosis regulator, BCL2 family member)
- MDM2 (MDM2 proto-oncogene)
- MDM4 (MDM4 regulator of p53)
- MPHOSPH8 (M-phase phosphoprotein 8)
- NCF1 (neutrophil cytosolic factor 1)
- OXTR (oxytocin receptor)
- PLA2G7 (phospholipase A2 group VII)
- PREPL (prolyl endopeptidase like)
- STK33 (serine/threonine kinase 33)
- TDP1 (tyrosyl-DNA phosphodiesterase 1)
- TP53 (tumor protein p53)
- UBE2N (ubiquitin conjugating enzyme E2 N)
